# Cervical C3/C4 vertebral fusion

Organism: Homo sapiens
Source: Human Phenotype Ontology gene annotations

Fusion of cervical vertebrae at C3 and C4, caused by a failure in the normal segmentation or division of the cervical vertebrae during the early weeks of fetal development.

Genes with this phenotype in their diseases (1):
- GDF3 (growth differentiation factor 3): Klippel-Feil syndrome 3, autosomal dominant (OMIM:613702)

Identifier: HP:0030281
Parent terms: is a Fused cervical vertebrae
